Organism: Rattus norvegicus
Source: TISSUES (Jensen lab), knowledge channel; confidence from 1 to 5
Aspect: BrendaTissueOBO

Genes annotated directly (2):
- Dnah7 (dynein, axonemal, heavy chain 7): confidence 4, UniProtKB-RC
- Hjv (hemojuvelin BMP co-receptor): confidence 4, UniProtKB-RC

Further genes annotated to more specific terms (1):
Plekhb1

Term: trachea
1: The cartilaginous and membranous tube descending from the larynx and branching into the right and left main bronchi. It is kept patent by a series of about twenty transverse horseshoe-shaped cartilages. Called also windpipe. 2: One of a system of minute tubes ramifying throughout the body of a terrestrial arthropod and delivering air to the tissues. Called also tracheal tubule.
Identifier: BTO:0001388
Parent terms: is a respiratory system
Child terms with annotated genes: tracheal epithelium (1)
